# interleukin-1 type I receptor antagonist activity (GO:0045352)

Organism: Homo sapiens
Source: miEAA, GO Annotations indirect mature

microRNAs (1):
hsa-miR-125a-5p
